Structure: pallidum (part 1 of 2)
Species: Mus musculus
Database: Alliance of Genome Resources curated wild-type expression
Identifier: EMAPA:32780
Parent terms: part of basal ganglia
Child terms with annotated genes: globus pallidus (103)
Aspect: anatomical structure

Genes expressed here (906):
- Aacs: (TS22, RNA in situ) PMID:14681479
- Aatf: (TS22, RNA in situ) PMID:14681479
- Abat: (TS22, RNA in situ) PMID:14681479
- Abca1: (TS22, RNA in situ) PMID:14681479
- Abcc9: (TS22, RNA in situ) PMID:14681479
- Abcd2 (ATP-binding cassette, sub-family D member 2): (TS22, RNA in situ) PMID:14681479
- Abcd3: (TS22, RNA in situ) PMID:14681479
- Abcf2: (TS22, RNA in situ) PMID:14681479
- Abcg1: (TS22, RNA in situ) PMID:14681479
- Abcg4 (ATP binding cassette subfamily G member 4): (TS22, RNA in situ) PMID:14681479
- Abl1: (TS22, RNA in situ) PMID:14681479
- Abracl (ABRA C-terminal like): (TS22, RNA in situ) PMID:14681479
- Acaa2: (TS22, RNA in situ) PMID:14681479
- Acaca: (TS22, RNA in situ) PMID:14681479
- Acad8 (acyl-Coenzyme A dehydrogenase family, member 8): (TS22, RNA in situ) PMID:14681479
- Acad9: (TS22, RNA in situ) PMID:14681479
- Acadl: (TS22, RNA in situ) PMID:14681479
- Acadm: (TS22, RNA in situ) PMID:14681479
- Acat2 (acetyl-Coenzyme A acetyltransferase 2): (TS22, RNA in situ) PMID:14681479
- Acly: (TS22, RNA in situ) PMID:14681479
- Aco1: (TS22, RNA in situ) PMID:14681479
- Aco2: (TS22, RNA in situ) PMID:14681479
- Acot1: (TS22, RNA in situ) PMID:14681479
- Acot2: (TS22, RNA in situ) PMID:14681479
- Acot3: (TS22, RNA in situ) PMID:14681479
- Acox1: (TS22, RNA in situ) PMID:14681479
- Acp1 (acid phosphatase 1, soluble): (TS22, RNA in situ) PMID:14681479
- Acsbg1: (TS22, RNA in situ) PMID:14681479
- Acsl3: (TS22, RNA in situ) PMID:14681479
- Acss1 (acyl-CoA synthetase short-chain family member 1): (TS22, RNA in situ) PMID:14681479
- Acss2: (TS22, RNA in situ) PMID:14681479
- Actc1: (TS22, RNA in situ) PMID:14681479
- Adamts5: (TS22, RNA in situ) PMID:14681479
- Adar: (TS22, RNA in situ) PMID:14681479
- Adarb2: (TS22, RNA in situ) PMID:14681479
- Adat1: (TS22, RNA in situ) PMID:14681479
- Adcy2: (TS22, RNA in situ) PMID:14681479
- Adcy3: (TS22, RNA in situ) PMID:14681479
- Adh5: (TS22, RNA in situ) PMID:14681479
- Adhfe1: (TS22, RNA in situ) PMID:14681479
- Adk: (TS22, RNA in situ) PMID:14681479
- Adsl: (TS22, RNA in situ) PMID:14681479
- Aff1 (AF4/FMR2 family, member 1): (TS22, RNA in situ) PMID:14681479
- Agk (acylglycerol kinase): (TS22, RNA in situ) PMID:14681479
- Agpat3: (TS22, RNA in situ) PMID:14681479
- Agpat5: (TS22, RNA in situ) PMID:14681479
- Agps: (TS22, RNA in situ) PMID:14681479
- Ahcy: (TS22, RNA in situ) PMID:14681479
- Ahcyl1: (TS22, RNA in situ) PMID:14681479
- Ahi1: (TS28, immunohistochemistry) PMID:18785627
- AI606473: (TS22, RNA in situ) PMID:14681479
- Ak2: (TS22, RNA in situ) PMID:14681479
- Ak3: (TS22, RNA in situ) PMID:14681479
- Ak4: (TS22, RNA in situ) PMID:14681479
- Akap8: (TS22, RNA in situ) PMID:14681479
- Akna: (TS22, RNA in situ) PMID:14681479
- Akr1b1: (TS22, RNA in situ) PMID:14681479
- Aldh18a1: (TS22, RNA in situ) PMID:14681479
- Aldh1l1: (TS22, RNA in situ) PMID:14681479
- Aldh2: (TS22, RNA in situ) PMID:14681479
- Aldh4a1: (TS22, RNA in situ) PMID:14681479
- Aldh7a1: (TS22, RNA in situ) PMID:14681479
- Aldoa: (TS22, RNA in situ) PMID:14681479
- Amd1: (TS22, RNA in situ) PMID:14681479
- Amd2: (TS22, RNA in situ) PMID:14681479
- Anp32a: (TS22, RNA in situ) PMID:14681479
- Anpep: (TS22, RNA in situ) PMID:14681479
- Ap2m1: (TS22, RNA in situ) PMID:14681479
- Apba2: (TS22, RNA in situ) PMID:14681479
- Apobec3: (TS22, RNA in situ) PMID:14681479
- Aprt: (TS22, RNA in situ) PMID:14681479
- Arf3: (TS22, RNA in situ) PMID:14681479
- Arhgap11a: (TS22, RNA in situ) PMID:14681479
- Arhgap5: (TS22, RNA in situ) PMID:17953485; (TS22, RNA in situ) PMID:14681479
- Arid1a (AT-rich interaction domain 1A): (TS22, RNA in situ) PMID:14681479
- Arid1b: (TS22, RNA in situ) PMID:14681479
- Arnt: (TS23, RNA in situ) PMID:12502753
- Arnt2: (TS27, RNA in situ) PMID:12502753; (TS23, RNA in situ) PMID:12502753
- Arx: (TS22, RNA in situ) PMID:14681479; (TS22, RNA in situ) PMID:17953485
- Asb4: (TS22, RNA in situ) PMID:14681479
- Ascl1 (achaete-scute family bHLH transcription factor 1): (TS22, RNA in situ) PMID:14681479
- Ascl2: (TS22, RNA in situ) PMID:14681479
- Asrgl1: (TS22, RNA in situ) PMID:14681479
- Ass1: (TS22, RNA in situ) PMID:14681479
- Atf5: (TS22, RNA in situ) PMID:14681479
- Atic: (TS22, RNA in situ) PMID:14681479
- Atm: (TS22, RNA in situ) PMID:14681479
- Atp1a1: (TS22, RNA in situ) PMID:14681479
- Atp1a2: (TS22, RNA in situ) PMID:14681479
- Atp5f1a: (TS22, RNA in situ) PMID:14681479
- Atp5mc3: (TS22, RNA in situ) PMID:14681479
- Atp5pf: (TS22, RNA in situ) PMID:14681479
- Atp6v0a1: (TS22, RNA in situ) PMID:14681479
- Atp6v1d: (TS22, RNA in situ) PMID:14681479
- Atp6v1g1: (TS22, RNA in situ) PMID:14681479
- Atp7b: (TS22, RNA in situ) PMID:14681479
- Aurkaip1: (TS22, RNA in situ) PMID:14681479
- Aurkb: (TS22, RNA in situ) PMID:14681479
- Auts2: (TS22, RNA in situ) PMID:14681479
- Bambi: (TS22, RNA in situ) PMID:14681479
- Barhl2: (TS22, RNA in situ) PMID:14681479
- Bcan: (TS22, RNA in situ) PMID:14681479; (TS22, RNA in situ) PMID:17953485
- Bcat2: (TS22, RNA in situ) PMID:14681479
- Bckdhb: (TS22, RNA in situ) PMID:14681479
- Birc5: (TS22, RNA in situ) PMID:14681479
- Bmi1: (TS22, RNA in situ) PMID:14681479
- Bmp4: (TS22, RNA in situ) PMID:14681479
- Bmpr1a: (TS22, RNA in situ) PMID:14681479
- Bnip3l: (TS22, RNA in situ) PMID:14681479
- Brca1: (TS22, RNA in situ) PMID:14681479
- Brwd1: (TS22, RNA in situ) PMID:14681479
- Btf3: (TS22, RNA in situ) PMID:14681479
- Btf3l4: (TS22, RNA in situ) PMID:14681479
- Btg3: (TS22, RNA in situ) PMID:14681479
- Bub1: (TS22, RNA in situ) PMID:14681479
- Bub1b: (TS22, RNA in situ) PMID:14681479
- Ca10: (TS22, RNA in situ) PMID:14681479
- Ca2: (TS22, RNA in situ) PMID:14681479
- Cad: (TS22, RNA in situ) PMID:14681479
- Calb1: (TS22, RNA in situ) PMID:17953485; (TS22, RNA in situ) PMID:14681479
- Calm1: (TS22, RNA in situ) PMID:14681479
- Calm2: (TS22, RNA in situ) PMID:14681479
- Calm3: (TS22, RNA in situ) PMID:14681479
- Camk2g: (TS22, RNA in situ) PMID:14681479
- Cars1: (TS22, RNA in situ) PMID:14681479
- Cbfa2t2: (TS22, RNA in situ) PMID:14681479
- Cbfb: (TS22, RNA in situ) PMID:14681479
- Cbr1: (TS22, RNA in situ) PMID:14681479
- Cbs: (TS22, RNA in situ) PMID:14681479
- Cbx1: (TS22, RNA in situ) PMID:14681479
- Cbx5 (chromobox 5): (TS22, RNA in situ) PMID:14681479
- Cck: (TS23, RNA in situ) PMID:21267068
- Ccn1: (TS22, RNA in situ) PMID:14681479
- Ccna2: (TS22, RNA in situ) PMID:14681479
- Ccnd2: (TS22, RNA in situ) PMID:14681479
- Ccnl2: (TS22, RNA in situ) PMID:14681479
- Cd38 (CD38 antigen): (TS22, RNA in situ) PMID:14681479
- Cd81: (TS22, RNA in situ) PMID:14681479
- Cdc14a: (TS22, RNA in situ) PMID:14681479
- Cdca5: (TS22, RNA in situ) PMID:14681479
- Cdca7: (TS22, RNA in situ) PMID:14681479
- Cdh11: (TS22, RNA in situ) PMID:14681479
- Cdh2: (TS22, RNA in situ) PMID:14681479
- Cdh4: (TS22, RNA in situ) PMID:14681479
- Cdh5: (TS22, RNA in situ) PMID:14681479
- Cdh6: (TS22, RNA in situ) PMID:14681479
- Cdh8: (TS22, RNA in situ) PMID:14681479; (TS22, RNA in situ) PMID:17953485
- Cdk1: (TS22, RNA in situ) PMID:14681479
- Cdk11b: (TS22, RNA in situ) PMID:14681479
- Cdk14: (TS22, RNA in situ) PMID:14681479
- Cdk2: (TS22, RNA in situ) PMID:14681479
- Cdk4 (cyclin dependent kinase 4): (TS22, RNA in situ) PMID:14681479
- Cdk5: (TS22, RNA in situ) PMID:14681479
- Cdk5r1: (TS22, RNA in situ) PMID:14681479
- Cdkn1a: (TS22, RNA in situ) PMID:14681479
- Cdkn1c: (TS22, RNA in situ) PMID:14681479
- Cdkn2c: (TS22, RNA in situ) PMID:14681479
- Cerk: (TS22, RNA in situ) PMID:14681479
- Ces2g: (TS22, RNA in situ) PMID:14681479
- Chaf1b: (TS22, RNA in situ) PMID:14681479
- Chd2: (TS22, RNA in situ) PMID:14681479
- Chdh: (TS22, RNA in situ) PMID:14681479
- Chrd: (TS22, RNA in situ) PMID:14681479
- Chrm4: (TS22, RNA in situ) PMID:14681479
- Chrna2: (TS27, RNA in situ) PMID:25641263; (TS25, RNA in situ) PMID:25641263; 2 more
- Chrna4: (TS22, RNA in situ) PMID:14681479; (TS22, RNA in situ) PMID:17953485
- Chrnb2: (TS22, RNA in situ) PMID:14681479
- Chrnb4: (TS22, RNA in situ) PMID:17953485; (TS22, RNA in situ) PMID:14681479
- Chst2: (TS22, RNA in situ) PMID:14681479
- Cited2: (TS22, RNA in situ) PMID:14681479
- Ckb: (TS22, RNA in situ) PMID:14681479
- Ckm: (TS22, RNA in situ) PMID:14681479
- Clu: (TS22, RNA in situ) PMID:14681479
- Cnih1: (TS22, RNA in situ) PMID:14681479
- Cnih3 (cornichon family AMPA receptor auxiliary protein 3): (TS22, RNA in situ) PMID:14681479
- Cnot1: (TS22, RNA in situ) PMID:14681479
- Cnot6: (TS22, RNA in situ) PMID:14681479
- Cnr1: (TS22, RNA in situ) PMID:14681479
- Cntf: (TS22, RNA in situ) PMID:17953485; (TS22, RNA in situ) PMID:14681479
- Cntn1: (TS22, RNA in situ) PMID:14681479
- Col18a1: (TS22, RNA in situ) PMID:14681479
- Col4a1: (TS22, RNA in situ) PMID:14681479
- Col6a1: (TS22, RNA in situ) PMID:14681479
- Comtd1: (TS22, RNA in situ) PMID:14681479
- Copg1 (coatomer protein complex, subunit gamma 1): (TS22, RNA in situ) PMID:14681479
- Cops2: (TS22, RNA in situ) PMID:14681479
- Cox4i2: (TS22, RNA in situ) PMID:14681479
- Cox5a: (TS22, RNA in situ) PMID:14681479
- Cox5b: (TS22, RNA in situ) PMID:14681479
- Cox5b-ps: (TS22, RNA in situ) PMID:14681479
- Cox7c: (TS22, RNA in situ) PMID:14681479
- Cpd: (TS22, RNA in situ) PMID:14681479
- Cpe (carboxypeptidase E): (TS22, RNA in situ) PMID:14681479
- Cpt1a: (TS22, RNA in situ) PMID:14681479
- Cpxm1: (TS22, RNA in situ) PMID:14681479
- Crat: (TS22, RNA in situ) PMID:14681479
- Crb1: (TS22, RNA in situ) PMID:14681479
- Crls1: (TS22, RNA in situ) PMID:14681479
- Cry2: (TS22, RNA in situ) PMID:14681479
- Cryzl1: (TS22, RNA in situ) PMID:14681479
- Cs: (TS22, RNA in situ) PMID:14681479
- Csgalnact1: (TS22, RNA in situ) PMID:14681479
- Csl: (TS22, RNA in situ) PMID:14681479
- Csnk2a2: (TS22, RNA in situ) PMID:14681479
- Csrp1: (TS22, RNA in situ) PMID:14681479
- Cstb (cystatin B): (TS22, RNA in situ) PMID:14681479
- Ctnna1: (TS22, RNA in situ) PMID:14681479
- Ctnna2: (TS22, RNA in situ) PMID:14681479
- Ctnnb1: (TS22, RNA in situ) PMID:14681479
- Ctps1: (TS22, RNA in situ) PMID:14681479
- Ctps2: (TS22, RNA in situ) PMID:14681479
- Cux1: (TS22, RNA in situ) PMID:14681479
- Cxcl12: (TS22, RNA in situ) PMID:14681479
- Cygb: (TS28, RNA in situ) PMID:16899760
- Cyp39a1: (TS22, RNA in situ) PMID:14681479
- Cyp4f13: (TS22, RNA in situ) PMID:14681479
- D16Ertd472e: (TS22, RNA in situ) PMID:14681479
- Dab1: (TS22, RNA in situ) PMID:14681479
- Dars1: (TS22, RNA in situ) PMID:14681479
- Dars2: (TS22, RNA in situ) PMID:14681479
- Dazap1 (DAZ associated protein 1): (TS22, RNA in situ) PMID:14681479
- Dbt: (TS22, RNA in situ) PMID:14681479
- Dck: (TS22, RNA in situ) PMID:14681479
- Dclk2: (TS22, RNA in situ) PMID:14681479
- Dctd: (TS22, RNA in situ) PMID:14681479
- Ddah1: (TS22, RNA in situ) PMID:14681479
- Ddc: (TS22, RNA in situ) PMID:14681479
- Ddost: (TS22, RNA in situ) PMID:14681479
- Ddx3x: (TS22, RNA in situ) PMID:14681479
- Degs1: (TS22, RNA in situ) PMID:14681479
- Dgkg (diacylglycerol kinase, gamma): (TS22, RNA in situ) PMID:14681479
- Dhcr24: (TS22, RNA in situ) PMID:14681479
- Dhfr: (TS22, RNA in situ) PMID:14681479
- Dkk4: (TS22, RNA in situ) PMID:14681479
- Dld: (TS22, RNA in situ) PMID:14681479
- Dlk1: (TS22, RNA in situ) PMID:14681479
- Dll1: (TS22, RNA in situ) PMID:14681479
- Dlst: (TS22, RNA in situ) PMID:14681479
- Dlx1: (TS22, RNA in situ) PMID:14681479
- Dlx2 (distal-less homeobox 2): (TS22, RNA in situ) PMID:10342446; (TS22, RNA in situ) PMID:14681479
- Dlx3: (TS22, RNA in situ) PMID:14681479
- Dlx5: (TS22, RNA in situ) PMID:14681479
- Dlx6: (TS22, RNA in situ) PMID:14681479
- Dnmt1: (TS22, RNA in situ) PMID:14681479
- Dnmt3b: (TS22, RNA in situ) PMID:14681479
- Dnmt3l: (TS22, RNA in situ) PMID:14681479
- Dpf2: (TS22, RNA in situ) PMID:14681479
- Dpm1: (TS22, RNA in situ) PMID:14681479
- Dpyd: (TS22, RNA in situ) PMID:14681479
- Dpysl2: (TS22, RNA in situ) PMID:14681479
- Dpysl3: (TS22, RNA in situ) PMID:14681479
- Dpysl4: (TS22, RNA in situ) PMID:14681479
- Drg1: (TS22, RNA in situ) PMID:14681479
- Dtd1 (D-tyrosyl-tRNA deacylase 1): (TS22, RNA in situ) PMID:14681479
- Dtymk: (TS22, RNA in situ) PMID:14681479
- Dusp1: (TS22, RNA in situ) PMID:14681479
- Dusp10: (TS22, RNA in situ) PMID:14681479
- Dusp16: (TS22, RNA in situ) PMID:14681479
- Dusp7: (TS22, RNA in situ) PMID:14681479
- Dusp9: (TS22, RNA in situ) PMID:14681479
- E2f3: (TS22, RNA in situ) PMID:14681479
- E2f6: (TS22, RNA in situ) PMID:14681479
- Echs1: (TS22, RNA in situ) PMID:14681479
- Eci2 (enoyl-Coenzyme A delta isomerase 2): (TS22, RNA in situ) PMID:14681479
- Efna1: (TS22, RNA in situ) PMID:14681479
- Efna2: (TS22, RNA in situ) PMID:14681479
- Efna5: (TS22, RNA in situ) PMID:14681479
- Efnb1: (TS22, RNA in situ) PMID:14681479
- Efnb3: (TS22, RNA in situ) PMID:17953485; (TS23, RNA in situ) PMID:21267068
- Elf2 (E74-like factor 2): (TS22, RNA in situ) PMID:14681479
- Elk3: (TS22, RNA in situ) PMID:14681479
- Elmo1: (TS28, RNA in situ) PMID:31521773
- Elovl2: (TS22, RNA in situ) PMID:14681479
- Elovl5: (TS22, RNA in situ) PMID:14681479
- Elovl6: (TS22, RNA in situ) PMID:14681479
- Enc1 (ectodermal-neural cortex 1): (TS22, RNA in situ) PMID:14681479
- Eno1 (enolase 1, alpha non-neuron): (TS22, RNA in situ) PMID:14681479
- Eno3: (TS22, RNA in situ) PMID:14681479
- Epcam: (TS22, RNA in situ) PMID:14681479
- Epha3: (TS22, RNA in situ) PMID:14681479
- Epha4: (TS22, RNA in situ) PMID:14681479
- Epha5: (TS27, knock-in reporter) PMID:19326470; (TS28, knock-in reporter) PMID:19326470
- Ephb1: (TS22, RNA in situ) PMID:14681479
- Ephb2: (TS22, RNA in situ) PMID:14681479
- Erg: (TS22, RNA in situ) PMID:14681479
- Erh: (TS22, RNA in situ) PMID:14681479
- Esco2: (TS22, RNA in situ) PMID:14681479
- Esd: (TS22, RNA in situ) PMID:14681479
- Espl1: (TS22, RNA in situ) PMID:14681479
- Esr1: (TS22, RNA in situ) PMID:14681479
- Etfa (electron transferring flavoprotein, alpha polypeptide): (TS22, RNA in situ) PMID:14681479
- Etfdh (electron transferring flavoprotein, dehydrogenase): (TS22, RNA in situ) PMID:14681479
- Ets1: (TS22, RNA in situ) PMID:14681479
- Etv1: (TS23, RNA in situ) PMID:35377797
- Etv6: (TS22, RNA in situ) PMID:14681479
- Eva1c: (TS22, RNA in situ) PMID:14681479
- Extl3: (TS22, RNA in situ) PMID:14681479
- Ezr: (TS22, RNA in situ) PMID:14681479
- Fars2: (TS22, RNA in situ) PMID:14681479
- Farsb: (TS22, RNA in situ) PMID:14681479
- Fasn: (TS22, RNA in situ) PMID:14681479
- Fdft1: (TS22, RNA in situ) PMID:14681479
- Fdps (farnesyl diphosphate synthetase): (TS22, RNA in situ) PMID:14681479
- Fgf11: (TS22, RNA in situ) PMID:14681479
- Fgf13: (TS22, RNA in situ) PMID:14681479
- Fgf8: (TS22, RNA in situ) PMID:14681479
- Fgfr1: (TS22, RNA in situ) PMID:14681479
- Fgfr2: (TS22, RNA in situ) PMID:14681479
- Fgfr3: (TS22, RNA in situ) PMID:14681479
- Fgfr4: (TS22, RNA in situ) PMID:14681479
- Fh1: (TS22, RNA in situ) PMID:14681479
- Fhl1: (TS22, RNA in situ) PMID:14681479
- Fkbp3: (TS22, RNA in situ) PMID:14681479
- Flot1: (TS22, RNA in situ) PMID:14681479
- Foxe3: (TS22, RNA in situ) PMID:14681479
- Foxm1: (TS22, RNA in situ) PMID:14681479
- Foxp2: (TS27, immunohistochemistry) PMID:12687690; (TS23, RNA in situ) PMID:35377797; 1 more
- Frat2 (frequently rearranged in advanced T cell lymphomas 2): (TS22, RNA in situ) PMID:14681479
- Fth1 (ferritin heavy polypeptide 1): (TS22, RNA in situ) PMID:14681479
- Fyn: (TS22, RNA in situ) PMID:14681479
- Fzd2: (TS22, RNA in situ) PMID:17953485; (TS22, RNA in situ) PMID:14681479
- Fzd3: (TS22, RNA in situ) PMID:14681479
- Fzd6: (TS22, RNA in situ) PMID:14681479
- Fzd7: (TS22, RNA in situ) PMID:14681479
- Fzd8 (frizzled class receptor 8): (TS22, RNA in situ) PMID:17953485; (TS22, RNA in situ) PMID:14681479
- G3bp1: (TS22, RNA in situ) PMID:14681479
- Gabpa: (TS22, RNA in situ) PMID:14681479
- Gabrb1: (TS22, RNA in situ) PMID:14681479; (TS22, RNA in situ) PMID:17953485
- Gad1: (TS28, RNA in situ) PMID:25322942; (TS22, RNA in situ) PMID:14681479
- Gad2: (TS22, RNA in situ) PMID:14681479; (TS22, RNA in situ) PMID:17953485
- Gadd45g: (TS22, RNA in situ) PMID:14681479
- Galk1: (TS22, RNA in situ) PMID:14681479
- Galk2: (TS22, RNA in situ) PMID:14681479
- Galnt1 (polypeptide N-acetylgalactosaminyltransferase 1): (TS22, RNA in situ) PMID:14681479
- Gapdh: (TS22, RNA in situ) PMID:14681479
- Gars1: (TS22, RNA in situ) PMID:14681479
- Gart: (TS22, RNA in situ) PMID:14681479
- Gas1: (TS22, RNA in situ) PMID:14681479
- Gas5: (TS22, RNA in situ) PMID:14681479
- Gata2: (TS22, RNA in situ) PMID:14681479
- Gbp2: (TS22, RNA in situ) PMID:14681479
- Gbx1 (gastrulation brain homeobox 1): (TS23, RNA in situ) PMID:35377797
- Gbx2: (TS23, RNA in situ) PMID:35377797
- Gcat (glycine C-acetyltransferase (2-amino-3-ketobutyrate-coenzyme A ligase)): (TS22, RNA in situ) PMID:14681479
- Gch1: (TS22, RNA in situ) PMID:14681479
- Gclc: (TS22, RNA in situ) PMID:14681479
- Gcsh: (TS22, RNA in situ) PMID:14681479
- Gdi2: (TS22, RNA in situ) PMID:14681479
- Ghitm: (TS22, RNA in situ) PMID:14681479
- Gins1: (TS22, RNA in situ) PMID:14681479
- Gja1: (TS22, RNA in situ) PMID:14681479
- Gli3: (TS22, RNA in situ) PMID:14681479
- Gls2: (TS22, RNA in situ) PMID:14681479
- Glud1: (TS22, RNA in situ) PMID:14681479
- Glul: (TS22, RNA in situ) PMID:14681479
- Gmds: (TS22, RNA in situ) PMID:14681479
- Gmppb: (TS22, RNA in situ) PMID:14681479
- Gmpr2: (TS22, RNA in situ) PMID:14681479
- Gmps: (TS22, RNA in situ) PMID:14681479
- Gnai2: (TS22, RNA in situ) PMID:14681479
- Gnao1: (TS22, RNA in situ) PMID:14681479
- Gnpat: (TS22, RNA in situ) PMID:14681479
- Golga4: (TS22, RNA in situ) PMID:14681479
- Got1: (TS22, RNA in situ) PMID:14681479
- Got2: (TS22, RNA in situ) PMID:14681479
- Gpam: (TS22, RNA in situ) PMID:14681479
- Gpd2: (TS22, RNA in situ) PMID:14681479
- Gpi1: (TS22, RNA in situ) PMID:14681479
- Gpr101: (TS22, RNA in situ) PMID:14681479
- Gpt: (TS22, RNA in situ) PMID:14681479
- Gpt2: (TS22, RNA in situ) PMID:14681479
- Gpx1: (TS22, RNA in situ) PMID:14681479
- Gpx6: (TS22, RNA in situ) PMID:14681479
- Gpx8: (TS22, RNA in situ) PMID:14681479
- Grm3: (TS22, RNA in situ) PMID:14681479; (TS22, RNA in situ) PMID:17953485
- Gsta4: (TS22, RNA in situ) PMID:14681479
- Gstm2: (TS22, RNA in situ) PMID:14681479
- Gstm5: (TS22, RNA in situ) PMID:14681479
- Gsto2: (TS22, RNA in situ) PMID:14681479
- Gstz1: (TS22, RNA in situ) PMID:14681479
- Gsx1: (TS22, RNA in situ) PMID:14681479
- Gtf2e1: (TS22, RNA in situ) PMID:14681479
- Gtf3c2: (TS22, RNA in situ) PMID:14681479
- Gucy1a1: (TS22, RNA in situ) PMID:14681479
- Gucy1b1: (TS22, RNA in situ) PMID:14681479
- Gusb: (TS22, RNA in situ) PMID:14681479
- Gys1: (TS22, RNA in situ) PMID:14681479
- H2bc4 (H2B clustered histone 4): (TS22, RNA in situ) PMID:14681479
- Hadha: (TS22, RNA in situ) PMID:14681479
- Hagh: (TS22, RNA in situ) PMID:14681479
- Hand1: (TS22, RNA in situ) PMID:14681479
- Hap1: (TS22, RNA in situ) PMID:14681479
- Hars1: (TS22, RNA in situ) PMID:14681479
- Haus6 (HAUS augmin-like complex, subunit 6): (TS22, RNA in situ) PMID:14681479
- Hepacam: (TS22, RNA in situ) PMID:14681479; (TS22, RNA in situ) PMID:17953485
- Hes6: (TS22, RNA in situ) PMID:14681479
- Hexb: (TS22, RNA in situ) PMID:14681479
- Hgd: (TS22, RNA in situ) PMID:14681479
- Hk2: (TS22, RNA in situ) PMID:14681479
- Hlf: (TS22, RNA in situ) PMID:14681479
- Hmgcs1 (3-hydroxy-3-methylglutaryl-Coenzyme A synthase 1): (TS22, RNA in situ) PMID:14681479
- Hmgcs2: (TS22, RNA in situ) PMID:14681479
- Hmgn1: (TS22, RNA in situ) PMID:14681479
- Hnrnpdl (heterogeneous nuclear ribonucleoprotein D-like): (TS22, RNA in situ) PMID:14681479
- Hoxa2: (TS22, RNA in situ) PMID:14681479
- Hpgds: (TS22, RNA in situ) PMID:14681479
- Hprt1: (TS22, RNA in situ) PMID:14681479
- Hsd11b1: (TS22, RNA in situ) PMID:14681479
- Hsd17b4: (TS22, RNA in situ) PMID:14681479
- Hsd3b4: (TS22, RNA in situ) PMID:14681479
- Hsd3b6: (TS22, RNA in situ) PMID:14681479
- Hsd3b8: (TS22, RNA in situ) PMID:14681479
- Hsd3b9: (TS22, RNA in situ) PMID:14681479
- Hspb7: (TS22, RNA in situ) PMID:14681479
- Hspb8: (TS28, RNA in situ) PMID:22213583; (TS26, RNA in situ) PMID:22213583
- Iars1: (TS22, RNA in situ) PMID:14681479
- Iars2: (TS22, RNA in situ) PMID:14681479
- Ide: (TS22, RNA in situ) PMID:14681479
- Idh1: (TS22, RNA in situ) PMID:14681479
- Idh2: (TS22, RNA in situ) PMID:14681479
- Idh3a: (TS22, RNA in situ) PMID:14681479
- Idh3g (isocitrate dehydrogenase 3 (NAD+), gamma): (TS22, RNA in situ) PMID:14681479
- Idi1: (TS22, RNA in situ) PMID:14681479
- Ifit1: (TS22, RNA in situ) PMID:14681479
- Ifit2 (interferon-induced protein with tetratricopeptide repeats 2): (TS22, RNA in situ) PMID:14681479
- Igf2: (TS22, RNA in situ) PMID:14681479
- Igfbpl1: (TS22, RNA in situ) PMID:14681479; (TS22, RNA in situ) PMID:17953485
- Il10rb: (TS22, RNA in situ) PMID:14681479
- Impa1: (TS22, RNA in situ) PMID:14681479
- Impa2: (TS22, RNA in situ) PMID:14681479
- Impdh2: (TS22, RNA in situ) PMID:14681479
- Inpp5j: (TS22, RNA in situ) PMID:14681479
- Inppl1: (TS22, RNA in situ) PMID:14681479
- Insm1: (TS22, RNA in situ) PMID:14681479
- Ip6k2: (TS22, RNA in situ) PMID:14681479
- Isl1 (ISL1 transcription factor, LIM/homeodomain): (TS22, RNA in situ) PMID:14681479
- Islr2: (TS22, RNA in situ) PMID:14681479
- Itga4: (TS22, RNA in situ) PMID:14681479
- Itpa: (TS22, RNA in situ) PMID:14681479
- Ivd: (TS22, RNA in situ) PMID:14681479
- Jam2: (TS22, RNA in situ) PMID:14681479
- Jun: (TS22, RNA in situ) PMID:14681479
- Kars1: (TS22, RNA in situ) PMID:14681479
- Kat6b: (TS25, RNA in situ) PMID:10821753
- Kcnip1: (TS28, RNA in situ) PMID:16112838
- Kcnip3: (TS28, RNA in situ) PMID:16112838
- Kcnip4: (TS28, RNA in situ) PMID:16112838
- Kcnj15: (TS22, RNA in situ) PMID:14681479
- Kif11: (TS22, RNA in situ) PMID:14681479
- Kif15: (TS22, RNA in situ) PMID:14681479
- Kif4 (kinesin family member 4): (TS22, RNA in situ) PMID:14681479
- Kif5a: (TS22, RNA in situ) PMID:14681479
- Kif5b: (TS22, RNA in situ) PMID:14681479
- Kifc1: (TS22, RNA in situ) PMID:14681479
- Kifc5b: (TS22, RNA in situ) PMID:14681479
- Kitl: (TS22, RNA in situ) PMID:14681479
- Kpna2 (karyopherin subunit alpha 2): (TS22, RNA in situ) PMID:14681479
- Kpna4: (TS22, RNA in situ) PMID:14681479
- Kremen1: (TS22, RNA in situ) PMID:14681479
- Lamc1: (TS22, RNA in situ) PMID:14681479
- Lancl1: (TS22, RNA in situ) PMID:14681479
- Lap3: (TS22, RNA in situ) PMID:14681479
- Ldha (lactate dehydrogenase A): (TS22, RNA in situ) PMID:14681479
- Lhx2: (TS22, RNA in situ) PMID:14681479; (TS22, RNA in situ) PMID:17953485
- Lhx3: (TS22, RNA in situ) PMID:14681479
- Lhx4: (TS22, RNA in situ) PMID:14681479
- Lhx6: (TS22, RNA in situ) PMID:14681479
- Lhx8: (TS22, RNA in situ) PMID:14681479
- Lhx9: (TS22, RNA in situ) PMID:14681479; (TS22, RNA in situ) PMID:17953485
- Lig1: (TS22, RNA in situ) PMID:14681479
- Lipg: (TS22, RNA in situ) PMID:14681479
- Lix1: (TS22, RNA in situ) PMID:14681479
- Llgl1: (TS22, RNA in situ) PMID:14681479
- Lmo1 (LIM domain only 1): (TS22, RNA in situ) PMID:14681479
- Lmo2: (TS22, RNA in situ) PMID:14681479
- Lpl: (TS22, RNA in situ) PMID:14681479
- Lrig1: (TS22, RNA in situ) PMID:14681479
- Lrp5 (low density lipoprotein receptor-related protein 5): (TS22, RNA in situ) PMID:17953485; (TS22, RNA in situ) PMID:14681479
- Lrp6: (TS22, RNA in situ) PMID:14681479
- Lsamp: (TS22, RNA in situ) PMID:14681479
- Lss: (TS22, RNA in situ) PMID:14681479
- Lta4h: (TS22, RNA in situ) PMID:14681479
- Macroh2a1: (TS22, RNA in situ) PMID:14681479
- Mageh1: (TS22, RNA in situ) PMID:14681479
- Man1a2: (TS22, RNA in situ) PMID:14681479
- Man2b1: (TS22, RNA in situ) PMID:14681479
- Maoa: (TS22, RNA in situ) PMID:14681479
- Map2k1: (TS22, RNA in situ) PMID:14681479
- Map2k2: (TS22, RNA in situ) PMID:14681479
- Map2k3: (TS22, RNA in situ) PMID:14681479
- Map3k12 (mitogen-activated protein kinase kinase kinase 12): (TS22, RNA in situ) PMID:14681479
- Map3k5: (TS22, RNA in situ) PMID:14681479
- Map4k3: (TS22, RNA in situ) PMID:14681479
- Mapk1: (TS22, RNA in situ) PMID:14681479
- Mapk3: (TS22, RNA in situ) PMID:14681479
- Mapk6: (TS22, RNA in situ) PMID:14681479
- Marcksl1 (MARCKS-like 1): (TS22, RNA in situ) PMID:14681479
- Mars1: (TS22, RNA in situ) PMID:14681479
- Matn4: (TS28, immunohistochemistry) PMID:11279097
- Mau2: (TS22, RNA in situ) PMID:14681479
- Mccc1: (TS22, RNA in situ) PMID:14681479
